Organism: Rattus norvegicus
Source: Alliance of Genome Resources disease annotations
Evidence codes: IEA electronic annotation

Associated genes (1):
- Pacsin3 (protein kinase C and casein kinase substrate in neurons 3): implicated via orthology, IEA based on PACSIN3 (Hsa)

Disease: congenital myopathy 27
A congenital myopathy characterized by exercise intolerance and early fatigue that has material basis in homozygous or compound heterozygous mutation in the PACSIN3 gene on chromosome 11p11.
Identifier: DOID:0061258
Synonyms: CMYO27
Parent terms: is a autosomal recessive disease; is a congenital myopathy
